Pathway: PID_HIF2PATHWAY
Species: Rattus norvegicus
Database: MSigDB C2, Enrichment Map gene sets
Note: members projected from human orthologs

Genes (31):
- Abcg2 (ATP binding cassette subfamily G member 2)
- Adora2a (adenosine A2a receptor)
- Apex1 (apurinic/apyrimidinic endodeoxyribonuclease 1)
- Arnt (aryl hydrocarbon receptor nuclear translocator)
- Bhlhe40 (basic helix-loop-helix family, member e40)
- Cited2 (Cbp/p300 interacting transactivator with ED-rich tail 2)
- Crebbp (CREB binding lysine acetyltransferase)
- Efna1 (ephrin A1)
- Egln1 (egl-9 family hypoxia-inducible factor 1)
- Egln2 (egl-9 family hypoxia-inducible factor 2)
- Egln3 (egl-9 family hypoxia-inducible factor 3)
- Eif3e (eukaryotic translation initiation factor 3 subunit E)
- Elk1 (ETS transcription factor ELK1)
- Eloc (elongin C)
- Epas1 (endothelial PAS domain protein 1)
- Epo (erythropoietin)
- Ets1 (ETS proto-oncogene 1, transcription factor)
- Flt1 (Fms related receptor tyrosine kinase 1)
- Fxn (frataxin)
- Hif1an (hypoxia inducible factor 1 subunit alpha inhibitor)
- Mmp14 (matrix metallopeptidase 14)
- Pgk1 (phosphoglycerate kinase 1)
- Pou5f1 (POU class 5 homeobox 1)
- Serpine1 (serpin family E member 1)
- Sirt1 (sirtuin 1)
- Slc11a2 (solute carrier family 11 member 2)
- Slc2a1 (solute carrier family 2 member 1)
- Sp1 (Sp1 transcription factor)
- Twist1 (twist family bHLH transcription factor 1)
- Vegfa (vascular endothelial growth factor A)
- Vhl (von Hippel-Lindau tumor suppressor)
